# GC B CELL BLLOW DLBCLHIGH

Organism: Homo sapiens
Source: SignatureDB (Staudt laboratory)

Genes (49):
AIM2, ASB2, MAP3K7CL, CD80, CD86, CLIC5, CLIP2, CLIP4, CR2, DCN, DENND1B, DHRS9, EHD3, EPSTI1, ETS1, OTULIN, FGD6, GDPD5, GSN, HECW2, HOPX, HSPA12A, ILDR1, KCNMA1, LMO2, LOC100505501, LOXL2, MAML3, MET, MGC70870, NINJ2, PLXNB2, PTAFR, RRAS2, RSAD2, SERPINA9, SLC1A1, SLC4A8, SMPDL3A, SOCS1, SPAG16, SYTL4, TBC1D2, TEX9, TGM2, TIAM2, TMEM163, TNFSF10, TOX
